# 6-phosphofructo-2-kinase activity

Organism: Candida tropicalis MYA-3404
Source: Gene Ontology annotations
Aspect: molecular function
Evidence codes: IEA electronic annotation

Catalysis of the reaction: beta-D-fructose 6-phosphate + ATP = beta-D-fructose 2,6-bisphosphate + ADP + 2 H+.

Genes annotated directly (3):
- CTRG_04637 (bifunctional fructose-2,6-bisphosphate 2-phosphatase/6-phosphofructo-2-kinase): enables, IEA
- PFK26 (Pfk26p): enables, IEA
- CTRG_04092 (6-phosphofructo-2-kinase): enables, IEA

Identifier: GO:0003873
Parent terms: is a phosphofructokinase activity
